# alpha-(1->6)-fucosyltransferase activity

Organism: Dictyostelium discoideum
Source: Gene Ontology annotations
Aspect: molecular function
Evidence codes: IBA biological aspect of ancestor

Catalysis of the transfer of an L-fucosyl group from GDP-beta-L-fucose to an acceptor molecule to form an alpha-(1->6) linkage.

Genes annotated directly (2):
- DDB_G0278473 (hypothetical protein): enables, IBA
- fut8 (hypothetical protein): enables, IBA

Identifier: GO:0046921
Synonyms: alpha(1,6)-fucosyltransferase activity; alpha-(1,6)-fucosyltransferase activity; alpha-1,6-fucosyltransferase activity
Parent terms: is a fucosyltransferase activity
